Transcription factor: OSR2 (odd-skipped related transciption factor 2)
Species: Homo sapiens
Database: ChEA3 tissue library, muscle
Content: genes co-expressed with the factor in samples of this tissue

Co-expressed genes (300):
PODN, NKX6-1, GDF10, LRRN4CL, RP5-1024G6.9, ADAM33, LTBP4, NTN1, MRGPRF, GPNMB, NBL1, ADM, FOXF2, CTSK, SERPING1, PLEKHO2, CLDN23, PLPP3, TCF21, C1R, RECK, RP11-18O15.1, C1S, SOD3, TWIST2,
ELANE, CAMK2N1, TIMP2, CD248, QSOX1, NR2F1, GRK5, IGFBP4, MMP2, SEMA3B, MFAP4, ADGRD1, NPM2, PRSS12, SOCS1, RSPO1, FGFR1, NUMBL, CLIC6, CXCL12, EML3, TMEM119, PGM5P4, SPON2, ZFP36L2,
PRELP, ROM1, ANKRD53, CBLN3, RAB3IL1, NFATC4, VSIR, EPHB6, LLNLR-271C9.1, CD81, CES1, SSH3, AC234582.1, ACKR4, PIANP, MXRA8, RARRES1, BMP4, SCPEP1, ADAMTS8, PRRT1, SMPDL3A, C14orf132, SGSH, IRX2-DT,
FCGRT, OAF, FOXQ1, TMEM35A, PCOLCE, CPA6, EVA1B, ITIH5, PCDHGA12, MDGA1, RPS6KA2, ATP6V0CP3, TWSG1, EPAS1, MAN2B1, GUCY1B1, RARG, BDKRB2, PIK3IP1, SLC67A1-AS, ABCC1, CYBRD1, CTSA, CLCA2, NCAM2,
ST6GALNAC6, FBLN1, OLFML1, G6PD, CLU, FAM86GP, RAI2, GJC2, MYO1D, MUC1, CDIPT, SNX33, RP11-579D7.8, CALHM2, DEPP1, LAYN, PCSK2, GSTM5, GRN, TBC1D2B, MAPK3, CHI3L2, C10orf105, HPS1, FOXF1,
MAP3K12, CLIP3, PALM, RARRES2, NPR2, PEPD, CACNB3, S1PR2, FMOD, FTH1, JDP2, MTMR9LP, LRP10, EHBP1, OSR1, MAPK10, NFE2L2, RIPOR3, OR7E102P, NAALADL1, ATP8B2, PPM1M, CTSO, SMPD1, FAXDC2,
FAM107B, ZFYVE21, SORBS3, HR, F2RL2, LRRC18, IDUA, FBLN2, TPP1, GSDMD, IGSF10, TNFRSF1A, LGALS3, ARHGAP20, EMILIN1, C1RL, ZDHHC1, HIGD1AP11, TMEM198B, APPL2, SLC51B, AADACL4, IGFLR1, CYP24A1, MOXD1,
RASSF2, CREBL2, CPZ, CYGB, C2, KDSR, CEMP1, METRNL, CYP3A7, LTBR, TNFSF12, SCARA3, CPE, GREM1, VAT1, PERP, MICALL2, B3GALT4, CD302, ETHE1, KANK2, STAT6, FGF17, FAM167B, AKAP12,
TBX2, MROH6, CDC42EP4, ARMH1, DCN, C6orf89, NAGPA, RP4-640E24.1, TEX29, DENND2A, PIK3R2, ANGPTL2, STEAP1, CDC42EP2, SLC8B1, GJD3, EPS8L2, TSGA10IP, MGAT4B, DIPK1A, RP11-157J24.1, FTL, RP11-100G15.7, GLMP, PCDHGC3,
PIP5K1C, FBLN5, PPL, TMEM240, ROR2, CYB5R3, WASHC2A, MAPK7, DRAM1, MED29, HS1BP3, NAGLU, LSAMP, PLXNB1, PSAP, C17orf58, SHC3, RDH10, PLXNC1, ZDHHC7, MAN2B2, PDLIM2, SEPTIN10P1, ABR, IL15RA,
CABLES1, CDC25B, ADH1B, GNL1, ATP5PBP5, VAMP4, GNPTG, ERMAP, GPR137, ZCCHC24, TRIOBP, C9orf50, KCNIP3, FLT3LG, TTC7A, RP5-944M2.4, ANKDD1A, LPAR1, ADGRA2, CYP2U1, XPNPEP2, CRTAP, RHBDF1, LITAF, RP11-848P1.7,
CNP, SLC45A1, STS, MXD4, USP44, TSPAN4, CRTC1, VEGFD, RAB29, DMKN, BCO1, ARHGEF25, XG, SNX9, PRRX2, ADH5, OSBPL5, BASP1, PLEKHM1, EFEMP2, HHEX, A4GALT, SLC2A12, VASN, OR1H1P
